Organism: Rattus norvegicus
Source: Gene Ontology annotations
Aspect: biological process
Evidence codes: ISO sequence orthology; ISS sequence or structural similarity

Genes annotated directly (2):
- Parva (parvin, alpha): involved in, ISS; ISO
- Pdgfrb (platelet derived growth factor receptor beta): involved in, ISO

GO term: smooth muscle cell chemotaxis
The directed movement of a smooth muscle cell in response to an external stimulus.
Identifier: GO:0071670
Parent terms: is a smooth muscle cell migration; is a cell chemotaxis
